# Tbx1 (T-box 1)

Organism: Mus musculus
Source: TransmiR v3, literature

Repressed microRNAs (1):
- mmu-mir-96: PMID 25556186
